Organism: Mus musculus
Source: miEAA, GO Annotations mature

microRNAs (2):
- mmu-miR-199a-5p
- mmu-miR-199b-5p

microRNA set: regulation of angiogenesis (GO:0045765)
